# H3K79me2_fibroblast of lung_hg19_1 (part 1 of 2)

Organism: Homo sapiens
Source: Harmonizome dataset ENCODE Histone Modification Site Profiles
Set type: histone modification site profile
Association: gene-histone modification site profile associations by modification of histone near gene in cell line
Measurement: histone DNA-binding by ChIP-seq

Genes (3945):
A1BG-AS1, AAAS, AADAT, AARS2, AARSD1, ABCB8, ABCB9, ABCC10, ABCC3, ABCC5, ABCD4, ABCF2, ABHD11, ABHD14A, ABHD14A-ACY1, ABHD14B, ABHD18, ABHD3, ABHD6, ABI3BP, ABITRAM, ABRACL, ABRAXAS1, ABT1, ABTB1,
ACAA1, ACAA2, ACACA, ACAD10, ACAD11, ACAD8, ACBD5, ACCS, ACD, ACER3, ACKR4, ACOT2, ACOT8, ACOX1, ACOX3, ACP2, ACP6, ACSF2, ACSS2, ACSS3, ACTB, ACTG1, ACTL10, ACTN3, ACTR3B,
ACTR5, ACTR8, ACVR2B, ACVRL1, ACY1, ACYP2, ADAM15, ADAM33, ADAMTS13, ADAMTS4, ADAMTS7, ADAT1, ADHFE1, ADI1, ADIRF, ADISSP, AFAP1L1, AFG1L, AFMID, AGA, AGAP11, AGBL3, AGBL5, AGER, AGFG2,
AGGF1, AGK, AGPAT1, AGPAT4, AGRN, AHCYL2, AHNAK, AHNAK2, AHSA1, AIFM1, AIG1, AIMP1, AIP, AK9, AKAP7, AKR1A1, AKR1C1, AKR1E2, AKR7A2, AKT1S1, AKTIP, ALAD, ALAS1, ALDH16A1, ALDH1B1,
ALDH2, ALDH7A1, ALDOA, ALG1, ALG10, ALG10B, ALG12, ALG14, ALG2, ALG6, ALG8, ALG9, ALKBH2, ALKBH3, ALKBH4, ALKBH6, ALPK1, AMACR, AMDHD2, AMIGO2, AMN1, AMPD3, AMZ2, ANAPC1, ANAPC16,
ANGEL1, ANGPTL1, ANGPTL3, ANGPTL4, ANGPTL5, ANGPTL7, ANKAR, ANKH, ANKRA2, ANKRD13D, ANKRD24, ANKRD26, ANKRD30BL, ANKRD36, ANKRD36BP1, ANKRD37, ANKRD39, ANKRD44, ANKRD49, ANKRD9, ANKS1A, ANKZF1, ANTKMT, AOPEP, AP1S1,
AP3S2, AP4B1, AP4E1, AP5S1, APBA3, APBB3, APCDD1, APEH, APEX1, APEX2, APH1A, APH1B, APLF, APLN, APOBEC3B, APOBEC3C, APOBEC3D, APOBEC3F, APOBEC4, APOL1, APOL6, AQP1, AQP11, ARAF, ARAP3,
ARF5, ARHGAP1, ARHGAP32, ARHGAP33, ARHGAP42, ARHGEF26, ARHGEF26-AS1, ARHGEF40, ARID3B, ARL10, ARL2, ARL2-SNX15, ARL2BP, ARL4D, ARL6, ARL6IP4, ARMC2, ARMC7, ARMCX1, ARMCX2, ARMCX3, ARMCX6, ARMH1, ARPIN, ARPIN-AP3S2,
ARRDC2, ARSA, ARSB, ARV1, ASAH2B, ASAP3, ASB13, ASB16-AS1, ASCC1, ASF1B, ASH2L, ASL, ASMT, ASMTL-AS1, ASPHD1, ASPSCR1, ASTE1, ATAD2B, ATAD5, ATE1, ATF6B, ATG10, ATG13, ATG16L2, ATG2A,
ATG2B, ATG4C, ATG4D, ATG9A, ATOSA, ATP13A1, ATP1A1-AS1, ATP5F1A, ATP5F1E, ATP5IF1, ATP5MC1, ATP5ME, ATP5MGL, ATP5MK, ATP5PB, ATP5PD, ATP5PF, ATP6V0A1, ATP6V0A2, ATP6V0CP3, ATP6V0E2, ATP6V1F, ATP8B2, ATP9A, ATPAF1,
ATPAF2, ATXN7L2, ATXN7L3, AUNIP, AUP1, B3GALNT2, B3GAT3, B3GNT9, B4GALT2, B4GALT3, B4GALT4, B4GALT6, B4GALT7, B9D1, B9D2, BAALC, BAALC-AS2, BABAM1, BACE1, BAD, BAG1, BAK1, BANF1, BAP1, BARD1,
BATF3, BAX, BBLN, BBOF1, BBS1, BBS12, BBS5, BBS9, BCAS2, BCAS4, BCAT2, BCDIN3D, BCKDHA, BCKDHB, BCKDK, BCL2, BCL2L11, BCL2L12, BCL7C, BCLAF3, BCORL1, BCS1L, BDH2, BDKRB1, BECN1,
BET1L, BEX3, BGN, BHLHE41, BICRAL, BID, BIRC5, BLM, BLMH, BLOC1S1, BLOC1S1-RDH5, BLOC1S3, BLOC1S4, BLOC1S5, BLOC1S5-TXNDC5, BLTP2, BLTP3A, BLVRB, BLZF1, BMP2, BNIP1, BOC, BOLA1, BOLA3, BOLA3-DT,
BORCS5, BORCS6, BORCS7, BORCS7-ASMT, BORCS8, BORCS8-MEF2B, BPHL, BPNT1, BRAP, BRAT1, BRCA1, BRCA2, BRCC3, BRD3OS, BRF2, BRI3BP, BRME1, BRMS1L, BSCL2, BTD, BTG2, BTN2A2, BTN3A2, BTN3A3, BUD13,
BUD23, BYSL, C11ORF48, C12orf43, C12orf57, C14orf93, C16orf86, C18ORF21, C18orf32, C18orf54, C19orf25, C19orf44, C19orf47, C19orf53, C1orf122, C1orf50, C1orf54, C1orf56, C1orf74, C1R, C1RL, C1RL-AS1, C1S, C20orf144, C20orf96,
C21orf91, C21orf91-OT1, C2CD2L, C2CD3, C2orf42, C2orf76, C3orf18, C3orf52, C3orf62, C4orf46, C5orf34, C6orf132, C7orf25, C8orf33, C8orf48, C8orf82, C9orf40, C9orf43, C9orf72, C9orf78, CA12, CABLES2, CACHD1, CACTIN, CAD,
CADPS2, CALCOCO1, CALR3, CAMTA2, CAPG, CARD10, CARD16, CARD6, CARD8, CARD8-AS1, CARF, CASKIN2, CASP10, CASP9, CASTOR3P, CAVIN3, CBARP, CBFA2T2, CBR1, CBR3, CBS, CBX3, CBX8, CBY1, CC2D1A,
CC2D2B, CCDC102A, CCDC121, CCDC122, CCDC124, CCDC126, CCDC134, CCDC137, CCDC138, CCDC142, CCDC146, CCDC15, CCDC159, CCDC163, CCDC167, CCDC169, CCDC169-SOHLH2, CCDC174, CCDC180, CCDC22, CCDC28A, CCDC28B, CCDC32, CCDC34, CCDC43,
CCDC57, CCDC59, CCDC61, CCDC66, CCDC7, CCDC71, CCDC8, CCDC82, CCDC83, CCDC87, CCL2, CCN5, CCNDBP1, CCNE2, CCNG2, CCP110, CCPG1, CCR10, CCS, CCT6A2P, CCT6A3P, CCT6B, CCZ1, CCZ1B, CD109,
CD24, CD248, CD302, CD320, CD55, CD58, CD63, CD99P1, CDAN1, CDC14A, CDC26, CDC40, CDC42EP2, CDC42SE1, CDC6, CDCA7, CDK11A, CDK11B, CDK2AP2, CDK5, CDK5RAP3, CDKL1, CDKL3, CDKN2AIP, CDKN3,
CDPF1, CDR1, CEBPD, CENATAC, CENPE, CENPH, CENPI, CENPK, CENPL, CENPP, CENPQ, CENPS, CENPS-CORT, CENPV, CEP104, CEP126, CEP131, CEP135, CEP162, CEP19, CEP41, CEP57, CEP70, CEP76, CEP78,
CEP85L, CEP97, CERCAM, CERS5, CES2, CETN2, CETN3, CETN4P, CFAP119, CFAP210, CFAP298, CFAP299, CFAP300, CFAP36, CFAP52, CFAP53, CFAP57, CFAP61, CFLAR-AS1, CHAC1, CHCHD2, CHCHD5, CHCHD7, CHEK2, CHKA,
CHKB, CHKB-CPT1B, CHLSN, CHML, CHMP1A, CHMP4A, CHMP5, CHMP6, CHN1, CHPF, CHST10, CHST12, CHST15, CHST2, CHTF18, CHUK, CIAO2B, CIAO3, CIAPIN1, CIART, CIB1, CIBAR1, CIBAR1-DT, CIDECP1, CIMIP6,
CISD1, CISD3, CISH, CITED2, CIZ1, CLBA1, CLCN2, CLCN5, CLDN20, CLEC11A, CLEC14A, CLEC2B, CLGN, CLMB, CLN3, CLPB, CLPP, CLPTM1L, CLTCL1, CMBL, CMC4, CMTM4, CMTR2, CNNM2, CNNM4,
CNPPD1, CNPY2, CNPY4, CNTD1, CNTNAP1, CNTROB, COA3, COA4, COA5, COA6, COG6, COG7, COL5A3, COL7A1, COLGALT1, COMMD1, COMMD2, COMMD3, COMMD3-BMI1, COMMD4, COMMD7, COPG2, COPRS, COPS7A, COPS7B,
COPZ2, COQ3, COQ4, COQ5, COQ7, COQ9, CORO1B, CORO6, COX11, COX17, COX5B, COX6B1, COX7A1, COX7C, CPNE2, CPOX, CPPED1, CPS1, CPT1C, CPT2, CRABP2, CRACR2A, CRADD, CREB1, CRELD1,
CRELD2, CRIP2, CRIPT, CRK, CROCCP3, CROT, CRTC1, CRTC2, CRYAB, CRYL1, CRYM, CRYZ, CSAD, CSDC2, CSKMT, CST3, CSTB, CSTF2, CSTPP1, CTF1, CTNNBIP1, CTNS, CTPS2, CTR9, CTSK,
CTSO, CUEDC2, CUL9, CWC15, CWF19L1, CWF19L2, CXCL2, CXCL3, CXXC1, CYB561A3, CYB561D1, CYB5D1, CYB5R1, CYBA, CYBC1, CYCS, CYGB, CYP20A1, CYP2S1, CYP2U1, CYP4V2, CYSTM1, CYTH2, CZIB, D2HGDH,
DACH2, DACT1, DACT3, DAP3, DAPK2, DARS2, DBF4B, DBI, DBNDD2, DCAF1, DCAF11, DCAF12, DCAF15, DCDC1, DCLRE1B, DCLRE1C, DCPS, DCTN3, DCTPP1, DCXR, DDA1, DDAH2, DDB2, DDIT3, DDIT4,
DDIT4L, DDRGK1, DDX11, DDX12P, DDX19A, DDX27, DDX28, DDX5, DDX51, DDX54, DDX59, DDX60, DDX60L, DEAF1, DECR2, DEF8, DELE1, DEMA1, DENND10, DENND10P1, DENND2C, DENND6B, DEPDC5, DEPP1, DET1,
DFFB, DGAT1, DGCR6L, DGKA, DGKD, DGKE, DGKQ, DHCR7, DHDDS, DHODH, DHPS, DHRS1, DHRS12, DHRS4, DHRS4-AS1, DHRS7B, DHTKD1, DHX30, DHX32, DHX34, DHX37, DHX38, DHX40, DIMT1, DIS3L,
DKK1, DLAT, DMAC1, DMAC2, DMAC2L, DMAP1, DMPK, DNAAF1, DNAH3, DNAI7, DNAJA1, DNAJA3, DNAJB2, DNAJB5, DNAJB9, DNAJC10, DNAJC16, DNAJC18, DNAJC24, DNAJC27, DNAJC27-AS1, DNAJC30, DNAJC4, DNAJC9, DNAJC9-AS1,
DNAL1, DNAL4, DNLZ, DNM1, DNMT3B, DNPEP, DNPH1, DNTTIP1, DOCK9, DOK1, DOK6, DOLK, DOP1B, DORIP1, DOT1L, DPAGT1, DPCD, DPH1, DPH2, DPH3, DPH6, DPM3, DPP3, DPP4, DPP7,
DPRXP4, DPY19L3, DPY30, DRC10, DRC4, DRC8, DRC9, DRG2, DSCC1, DTD1, DTD2, DTL, DTNA, DTNBP1, DTWD1, DTX3L, DTX4, DUS1L, DUS2, DUS3L, DUS4L, DUSP11, DUSP16, DUSP18, DUSP4,
DUT, DXO, DYNC2I1, DYNC2I2, DYNC2LI1, DYNLT2, DYNLT2B, DYRK1B, DYRK3, E2F1, E2F2, E2F5, E2F8, EAF2, EAPP, EBP, ECHDC2, ECHDC3, ECHS1, ECI1, ECI2, ECM2, ECSIT, EDEM2, EDF1,
EDN1, EDRF1, EEF1A1, EEF1AKMT2, EEF1AKMT3, EEF2KMT, EFCAB6, EFCAB7, EFEMP1, EFHC1, EFS, EGR1, EGR3, EID1, EID2, EID2B, EIF1, EIF1AD, EIF1AY, EIF1B, EIF2B1, EIF2D, EIF3G, EIF3I, EIF3K,
EIF4A3, EIF4E2, ELAC1, ELAC2, ELMOD2, ELMOD3, ELN, ELOA, ELP1, ELP2, EMC1, EMC10, EMC3, EMC6, EME1, EME2, EMG1, EML3, ENDOD1, ENDOG, ENDOV, ENKD1, ENO2, ENO3, ENOSF1,
ENOX2, ENPP2, ENTPD5, ENTREP3, EOLA1, EOLA2, EPB41L4A-AS1, EPB41L5, EPM2A, EPM2AIP1, EPS8L2, ERAL1, ERAP2, ERCC2, ERCC3, ERCC4, EREG, ERGIC3, ERI2, ERI3, ERLIN2, ERMAP, ERMARD, ERN1, ERVK13-1,
ESAM, ESM1, ESR2, ESRRA, ESS2, ESYT1, ETF1, ETFB, ETFDH, ETFRF1, ETHE1, EVI2A, EVL, EXD3, EXO1, EXO5, EXOC7, EXOG, EXOSC10, EXOSC5, EXTL2, F2RL2, F8A1, F8A2, FAABTP,
FAAP100, FABP5, FAH, FAHD1, FAHD2A, FAIM, FAM111B, FAM135A, FAM161B, FAM162B, FAM174A, FAM185A, FAM193A, FAM216A, FAM218A, FAM220A, FAM229B, FAM234A, FAM234B, FAM3A, FAM43A, FAM50B, FAM53A, FAM76A, FAM76B,
FAM86HP, FAM89B, FAN1, FANCA, FANCB, FANCD2, FANCE, FANCF, FANCM, FARS2, FASN, FASTK, FASTKD1, FAU, FBF1, FBLIM1, FBN2, FBRS, FBXL12, FBXL15, FBXL19, FBXL19-AS1, FBXL2, FBXL20, FBXL22,
FBXL6, FBXL8, FBXL9P, FBXO17, FBXO21, FBXO4, FBXO43, FBXO48, FBXW9, FCHSD1, FDX2, FDXR, FERMT1, FERRY3, FES, FEZ1, FGF14-IT1, FGFBP3, FGGY, FIBIN, FIBP, FIG4, FIRRM, FIS1, FITM2,
FJX1, FKBP10, FKBP11, FKBP1AP1, FKBP3, FKBP7, FKBP8, FKBP9, FKTN, FLAD1, FLJ37035, FLVCR2, FLYWCH1, FLYWCH2, FMO3, FMR1-AS1, FN3KRP, FNDC4, FOCAD, FOS, FOXD2, FOXF2, FOXL1, FOXM1, FOXO1,
FOXP1, FOXP2, FOXP4, FOXRED1, FOXRED2, FPGT, FPGT-TNNI3K, FRA10AC1, FRG1BP, FRS3, FSTL3, FTH1, FTL, FUNDC1, FXYD5, FZD1, FZD5, FZD8, GAA, GABPA, GABPB2, GABRE, GADD45B, GALM, GALNS,
GALNT1, GALNT11, GALNT12, GALNT15, GALNT6, GALT, GANAB, GANC, GAREM1, GARIN5A, GAS1, GAS5, GATAD1, GATB, GBA1LP, GBP2, GCAT, GCC2, GCDH, GCSH, GDAP2, GDF11, GDF15, GDPGP1, GEMIN2,
GEMIN6, GEMIN8, GEN1, GET1, GET3, GFER, GFM1, GFOD3P, GFPT2, GFUS, GGA3, GGH, GGT7, GID4, GIGYF1, GIN1, GINS2, GINS3, GINS4, GJB7, GJC2, GLB1L, GLE1, GLI4, GLIPR1L2,
GLIS1, GLIS2, GLMN, GLMP, GLOD4, GLRB, GLUD1, GLYCTK, GM2A, GMEB1, GMPPA, GMPR, GNAI2, GNAS-AS1, GNG3, GNPDA1, GNRHR2, GNS, GOLGA1, GOLGA8A, GOLGA8B, GOLPH3L, GON7, GOT1, GPAA1,
GPALPP1, GPAM, GPATCH1, GPATCH11, GPATCH4, GPC2, GPER1, GPHRA, GPHRB, GPKOW, GPN1, GPN2, GPN3, GPR108, GPR135, GPR137, GPR137B, GPR137C, GPR157, GPR180, GPR63, GPR75, GPR75-ASB3, GPRASP2, GPRASP3,
GPRIN1, GPS1, GPX7, GRIA3, GRIPAP1, GRN, GRPEL2, GRPR, GRWD1, GSAP, GSPT2, GSS, GSTA4, GSTCD, GSTK1, GSTP1, GSTT1, GSTZ1, GTF2E1, GTF2F1, GTF2H2C, GTF2H2C_2, GTF2H3, GTF2H5, GTF2IRD1,
GTF3C1, GTF3C3, GTF3C6, GUSB, GUSBP11, GUSBP4, GUSBP5, GXYLT2, GYS1, H1-10, H1-10-AS1, H1-4, H2AC12, H2AC15, H2AC17, H2AC7, H2AJ, H2AX, H2BC10, H2BC12, H2BC17, H2BC21, H2BC5, H2BC9, H3-3B,
H3C10, H3C4, H3C6, H3C7, H3C8, H4C11, H4C12, H4C16, H4C5, H4C8, H4C9, HACD1, HACD4, HACE1, HACL1, HACL2, HAGH, HARBI1, HARS1, HARS2, HASPIN, HAUS1, HAUS4, HAUS5, HCCS,
HCFC1R1, HCG11, HDAC11, HDDC3, HDHD5-AS1, HDLBP, HEATR5B, HEATR6, HEBP2, HECTD3, HELQ, HELZ2, HEMK1, HEMK2, HERC2, HFE, HHEX, HIBCH, HIC2, HIGD2A, HINFP, HINT2, HIRIP3, HLA-E, HLA-H,
HMCES, HMCN1, HMG20B, HMGB2, HMGCL, HMOX2, HNMT, HNRNPA2B1, HNRNPL, HOMER1, HOMER3, HOMEZ, HOXB3, HPS4, HRAS, HROB, HSCB, HSD11B1L, HSD17B1, HSD17B10, HSD17B4, HSD3B7, HSD52, HSDL1, HSPA13,
HSPA1L, HSPA2, HSPA4L, HSPB2, HSPB2-C11orf52, HSPB6, HSPBAP1, HSPBP1, HTATSF1, HTR1B, HTRA2, HUS1, HYAL3, HYI, HYOU1, HYPK, IARS2, IBA57, ID1, ID2, ID3, ID4, IDH1, IDH3A, IDH3B,
IDH3G, IDI1, IDNK, IDS, IDUA, IER5L, IFI27L2, IFI35, IFI44, IFIH1, IFIT2, IFIT3, IFITM1, IFITM2, IFITM3, IFNAR2, IFT122, IFT172, IFT20, IFT22, IFT27, IFT38, IFT43, IFT46, IFT52,
IFT54, IFT56, IFT57, IFT81, IFT88, IFTAP, IGFBP6, IGFLR1, IGHMBP2, IHO1, IKBKE, IKBKG, IL10RB, IL11RA, IL12A, IL17RC, IL1R1, IL6, IMMP2L, IMP4, IMPACT, IMPDH1, INAFM1, ING1, ING2,
ING3, ING4, ING5, INHA, INKA1, INMT, INMT-MINDY4, INO80B, INO80B-WBP1, INO80E, INPP5B, INPP5F, INPP5K, INSIG1, INTS10, INTS12, INTS14, INTS15, INTS2, INTS3, INTS4, INTS7, INTS8, INTU, IPMK,
IQCB1, IQCC, IQCE, IQCK, IQGAP3, IRAK1BP1, IRAK2, IRAK4, IRF2BP1, IRF2BPL, IRF3, IRF7, IRF9, IRGQ, IRX2, ISG15, ISLR, ISOC2, ITFG2, ITGB3, ITGB3BP, ITGB8, ITM2C, ITPA, ITPK1,
ITPR2, IVD, JCAD, JKAMP, JMJD7, JMJD7-PLA2G4B, JMJD8, JMY, JOSD1, JOSD2, JPH2, JRKL, JTB, JUN, JUNB, JUND, KARS1, KAT14, KAT2B, KAT8, KATNB1, KATNIP, KAZALD1, KBTBD7, KCNA3,
KCNAB2, KCNJ14, KCNJ2, KCNJ8, KCTD11, KCTD13, KCTD17, KCTD18, KCTD2, KCTD21, KCTD4, KDELR1, KDELR3, KDM1B, KDM2B, KDM3B, KDM4D, KDM5D, KDM8, KGD4, KHDC1, KIAA0930, KIAA1549, KIAA1614, KICS2,
KIF13B, KIF16B, KIF21A, KIF24, KIF27, KIF3A, KIF3B, KIF7, KIFC2, KIZ, KLF2, KLHDC1, KLHDC8B, KLHL12, KLHL17, KLHL24, KLHL26, KLHL27, KLHL28, KLHL42, KMT2D, KMT5C, KRABD4, KRABD5, KRI1,
KRT10-AS1, KRT18, KRT8, KRTCAP2, L2HGDH, L3HYPDH, L3MBTL2, LACC1, LAMTOR2, LANCL1, LAP3, LARP7, LARS2, LAS1L, LBX2, LCA5, LCMT2, LDAF1, LDAH, LDHAL6B, LDLRAP1, LDOC1, LEKR1, LENG1, LETM2,
LETMD1, LGALS1, LGALS3BP, LGALS8-AS1, LGMN, LIAS, LIAT1, LIF, LIG1, LIMA1, LIMK1, LIN37, LIN52, LINC00102, LINC00273, LINC00327, LINC00339, LINC00467, LINC00475, LINC00515, LINC00526, LINC00685, LIPA, LIPT1, LMAN2L,
LMBR1, LMLN, LNX2, LOC100128398, LOC100130451, LOC100130705, LOC100130872, LOC100130950, LOC100132891, LOC100133091, LOC100134868, LOC100268168, LOC100288069, LOC100289561, LOC100294362, LOC100379224, LOC100499484, LOC100499489, LOC100505795, LOC100506023, LOC100506083, LOC100506321, LOC100506469, LOC100506713, LOC100506801,
LOC100506844, LOC100507250, LOC100507373, LOC100507462, LOC100507557, LOC100630923, LOC100652768, LOC150776, LOC220729, LOC284023, LOC285074, LOC339803, LOC339874, LOC344967, LOC389247, LOC389906, LOC391322, LOC400927, LOC439994, LOC440434, LOC441242, LOC554206, LOC642236, LOC642361, LOC642846,
LOC645166, LOC645513, LOC646471, LOC646862, LOC652276, LOC653513, LOC728554, LOC728743, LOC728752, LOC729506, LOC730101, LOC730668, LOC81691, LOH12CR2, LOXL3, LOXL4, LPCAT2, LPCAT3, LPCAT4, LPIN3, LRBA, LRFN4, LRP3, LRP5L, LRRC17,
LRRC24, LRRC41, LRRC45, LRRC46, LRRC49, LRRC8E, LRRCC1, LRRFIP1, LRRIQ3, LRRK1, LRRK2, LRRN4CL, LRSAM1, LRWD1, LSM11, LSM3, LUM, LURAP1, LXN, LY6E, LY6E-DT, LY6S-AS1, LYRM2, LYRM4, LYRM7,
LYSET, LYSMD1, LYSMD4, LZIC, LZTR1, MACROD1, MAF, MAGEF1, MAGEH1, MALL, MAMDC4, MAML3, MAN1B1, MAN2A2, MAN2B1, MAN2B2, MAOA, MAP2, MAP2K5, MAP3K10, MAP3K13, MAP3K6, MAP3K7CL, MAP4K1, MAP6D1,
MAP7D1, MAP9, MAPDA, MAPK3, MAPK7, MAPK9, MAPKAPK3, MAPRE3, MARCHF8, MARCKSL1, MARF1, MARS1, MATCAP1, MBD4, MBD6, MBLAC1, MBLAC2, MBOAT1, MBTPS2, MCAT, MCCC1, MCCC2, MCEE, MCM10, MCM3AP,
MCM5, MCM8, MCM9, MCOLN1, MCRIP1, MCRIP2, MCRS1, MDH1, MDH2, MEAF6, MECR, MED12, MED18, MED20, MED23, MED24, MED25, MED29, MEGF8, MEIS3, MEN1, METAP1D, METRN, METTL1, METTL16,
METTL17, METTL21A, METTL25, METTL26, METTL27, METTL2A, METTL2B, MFAP4, MFN1, MFSD12, MFSD2A, MFSD8, MGARP, MGC72080, MIB2, MICAL2, MICOS13, MIDN, MIEF2, MIEN1, MIF, MIGA2, MIIP, MINDY1, MIPEP,
MIPOL1, MIR100, MIR106B, MIR1184-1, MIR1184-2, MIR1184-3, MIR1197, MIR1234, MIR1248, MIR125A, MIR127, MIR1276, MIR1278, MIR1282, MIR1291, MIR1292, MIR130B, MIR136, MIR140, MIR152, MIR1539, MIR17, MIR18A, MIR1910, MIR1915,
MIR1915HG, MIR194-1, MIR199A1, MIR19A, MIR19B1, MIR20A, MIR210, MIR210HG, MIR215, MIR22, MIR2277, MIR23A, MIR26B, MIR27A, MIR299, MIR301B, MIR3124, MIR3146, MIR3152, MIR3162, MIR3180-1, MIR3180-2, MIR3180-4, MIR3188, MIR3189,
MIR3190, MIR3191, MIR3192, MIR3193, MIR3198-1, MIR3198-2, MIR32, MIR330, MIR335, MIR3609, MIR3648-1, MIR3656, MIR365B, MIR3687-1, MIR3714, MIR379, MIR380, MIR3936HG, MIR3944, MIR3973, MIR411, MIR424, MIR4254, MIR4271, MIR4284,
MIR432, MIR433, MIR4449, MIR4458, MIR4473, MIR4486, MIR4498, MIR4519, MIR4521, MIR4530, MIR4536-1, MIR4633, MIR4639, MIR4646, MIR4649, MIR4657, MIR4667, MIR4683, MIR4690, MIR4691, MIR4707, MIR4721, MIR4725, MIR4730, MIR4738,
MIR4741, MIR4745, MIR4749, MIR4757, MIR4768, MIR484, MIR503, MIR550A1, MIR550B1, MIR553, MIR554, MIR558, MIR564, MIR604, MIR614, MIR627, MIR629, MIR644A, MIR663A, MIR663B, MIR671, MIR744, MIR762, MIR92A1, MIR92B,
MIR93, MIR937, MIR99A, MIR99B, MIRLET7C, MIRLET7D, MIRLET7E, MIRLET7G, MKNK1, MLH1, MLKL, MLLT11, MLLT6, MLPH, MLST8, MLYCD, MMAA, MMAB, MMACHC, MMP14, MMP16, MMP17, MMP19, MMUT, MOAP1,
MOB3C, MOCS1, MOGS, MON1A, MORN4, MOSPD2, MOXD1, MPC1, MPHOSPH10, MPI, MPP3, MPPE1, MPST, MPV17, MPV17L2, MR1, MRE11, MRFAP1, MRGBP, MRI1, MRM2, MRM3, MRNIP, MRPL10, MRPL11,
MRPL15, MRPL16, MRPL17, MRPL19, MRPL21, MRPL27, MRPL28, MRPL32, MRPL34, MRPL38, MRPL4, MRPL43, MRPL45P2, MRPL46, MRPL48, MRPL49, MRPL50, MRPL53, MRPL54, MRPL58, MRPL9, MRPS11, MRPS12, MRPS15, MRPS17
